# advanced sleep phase syndrome 3

Organism: Xenopus laevis
Source: Alliance of Genome Resources disease annotations
Evidence codes: IEA electronic annotation

An advanced sleep phase syndrome that has material basis in heterozygous mutation in the PER3 gene on chromosome 1p36.23.

Associated genes (2):
- per3.L (period circadian regulator 3 L homeolog): implicated via orthology, IEA based on PER3 (Hsa)
- per3.S (period circadian regulator 3 S homeolog): implicated via orthology, IEA based on PER3 (Hsa)

Identifier: DOID:0110013
Synonyms: familial advanced sleep phase syndrome 3; FASPS3; PER3-RELATED CONDITION
Parent terms: is a advanced sleep phase syndrome; is a genetic disease
